Organism: Homo sapiens
Source: Rat Genome Database Pathway Ontology annotations
Evidence codes: EXP inferred from experiment

Genes annotated directly: EXP from SMPDB (20):
- COL1A1 (collagen type I alpha 1 chain)
- F10 (coagulation factor X)
- F11 (coagulation factor XI)
- F12 (coagulation factor XII)
- F13A1 (coagulation factor XIII A chain)
- F13B (coagulation factor XIII B chain)
- F2 (coagulation factor II, thrombin)
- F3 (coagulation factor III, tissue factor)
- F5 (coagulation factor V)
- F7 (coagulation factor VII)
- F8 (coagulation factor VIII)
- F9 (coagulation factor IX)
- FGA (fibrinogen alpha chain)
- FGB (fibrinogen beta chain)
- FGG (fibrinogen gamma chain)
- GGCX (gamma-glutamyl carboxylase)
- KLKB1 (kallikrein B1)
- PLAT (plasminogen activator, tissue type)
- PLG (plasminogen)
- VKORC1 (vitamin K epoxide reductase complex subunit 1)

Pathway: dicoumarol pharmacodynamics pathway
The pathway of dicoumarol-target interaction and of the biochemical or physiological responses to drug.  Dicoumarol is a naturally occurring anticoagulant that antagonizes the vitamin K dependent clotting pathway. Genetic variations can cause differences in the response of the organism to the drug.
Identifier: PW:0002497
Parent terms: is a dicoumarol drug pathway
